# SP3 (Sp3 transcription factor)

Organism: Homo sapiens
Source: ChEA3 tissue library, upper GI
Content: genes co-expressed with the factor in samples of this tissue

Co-expressed genes (300):
GPR180, CDK6, HNRNPH1, COL5A2, CDH12P2, TASOR2, AMD1P3, GPAT2, CDC23, ZKSCAN8, RP11-575G13.2, PRKD3, FANCI, FAT1, ZFP1, SHLD2P2, RIMBP3C, MYOCD, DDX17, MATR3, XPO1, OGT, CDH11, RPSAP14, NCBP1,
CTB-78O21.1, H4C6, CACHD1, CNN2P9, ZWILCH, MTCL1, NID2, TAS2R31, CEP85, RP11-747H12.5, TAS2R20, MAGEE2, TUBBP9, FREM2, H2AC20, NDUFS1, MTRF1LP1, CHCHD2P3, AADACL3, TAS2R19, CANX, RNF4, WASHC4, H1-3, NPFF,
RP11-348H3.2, SF3B1, RP11-648L3.1, SNX12, FBN1, TAS2R3, NR1D2, CTNNB1, CPED1, RORC, RP11-674I16.2, CHD9, NUCKS1, VPS54, RP11-182N22.7, RP1-37M3.8, ATP13A3, CKAP5, RP11-347C18.1, STT3B, RP11-677M14.6, ATRN, RAD21, H2BC3, CLTC,
NIPBL, RP11-95P9.1, KIRREL2, FUT8, HNRNPK, MIB1, HMGB1P10, CDC42BPA, SESN3, FAT4, PLCG2, HIGD1AP17, CLDND1, MTND1P15, HLA-DQB2, ALMS1, RP11-712B9.6, GAPDHP44, RP11-192M23.1, RP1-140K8.2, GGN, FAT3, VCAN, SAMM50P1, KRT8P15,
ZNRF2P2, HCFC2, CBX5, AP004289.2, RP11-366M4.17, TTC31, RPL5P7, LIFR, HROB, RPS4XP19, CCDC121, H3P36, ZMYND11, CIT, RP11-863K10.4, RP11-15B17.2, EMBP1, CAPRIN1, ZNF146, EIF4B, IL33, ZNF304, FAM168B, BLOC1S5-TXNDC5, MKLN1,
S1PR5, TEX47, PHF3, HNRNPA1, CPD, SYNE2, ILF2, CAMSAP2, ZNF655, EEF1A1, DST, RPLP0, GFPT1, TAB1, PTCH2, TENT4A, RP1-96H9.5, TGIF2-RAB5IF, COL4A1, PRKDC, MTCYBP3, TNK1, GSK3B, RP11-311B14.1, RP11-420A21.1,
NEO1, PAIP1P1, SLC4A1APP2, ZNF594, MAP4K3, RP11-467J12.3, METTL13, RP11-326C3.16, RP11-598P20.3, MAP3K2, CPSF6, TNS3, OR7E128P, SPIRE1, HDLBP, CTD-2063L20.1, VN1R83P, SREBF2, SMCHD1, KIRREL1, CTC-451P13.1, UBQLN3, PPIAP6, ICE1, RAP1A,
CCND2, NUP160, AC004938.5, WWP1, CSDE1, AKR1E2, RPL3P6, H4C8, EVI5, NID1, WDR73, TCF12, HPS3, TRMT11, CSNK1G3, ASPM, HOXA5, TMED7, ACIN1, NUP88, LUZP4P1, OPA1, PON2, SH3PXD2A, B9D1,
PDS5A, RHBDD1, SLC38A2, UNK, ZNF92, ZNF175, LIG3, ATP2B4, SNRPGP18, RPL7AP65, COL3A1, RAC1P4, RP11-797J4.1, RP1-138B7.4, PDGFRA, GTF2IP4, MYO1B, HNRNPR, GORAB, EIF4G3, RP11-22B23.1, GAB1, AC098824.6, RPSAP27, HERC5,
ZNF840P, RPL23AP16, RPL7P58, SOS1, RBM12B, AC006994.1, TRIP12, TAF2, USP17L7, VPS13B, BX842568.2, ATP7A, WT1, RP11-578F21.1, ZC3H11A, CH17-431G21.1, VN1R80P, TMEM117, EEF1G, GPC6, SACS, RPL12P24, CHCHD7, PIK3R4, BNIP3P26,
SP1, RP11-382N13.1, CGGBP1, ARHGAP11A, ANO6, SPIN1, ARHGAP21, RBM15, SUN1, FUBP1, DMXL1, C1orf115, DHX16, USP34, HTR1B, RPS2P35, OR10AA1P, CRYZP1, KCTD9P5, ITPRID2, NOTCH2, P2RX2, AC124914.3, NR2F2, CALM3,
MLNR, BCLAF1, AC006116.22, LAMB1, COP1P1, DOCK1, TOP2A, BNIP3P17, ZSWIM5P2, RPL35AP19, RP11-142L4.3, CYFIP1, GPR52, PHTF2, MTND2P32, RANBP2, TMED10, NUDT21, IARS1, AC011290.5, RP11-158M2.6, FREM1, KLF3P1, USP25, SCAF8
